Organism: Candida parapsilosis CDC317
Source: Gene Ontology annotations
Aspect: molecular function
Evidence codes: IEA electronic annotation

Genes annotated directly (1):
- OLE2 (Ole2p): enables, IEA

GO term: stearoyl-CoA 9-desaturase activity
Catalysis of the reaction: 2 Fe(II)-[cytochrome b5] + 2 H+ + O2 + octadecanoyl-CoA = (9Z)-octadecenoyl-CoA + 2 Fe(III)-[cytochrome b5] + 2 H2O.
Identifier: GO:0004768
Parent terms: is a acyl-CoA desaturase activity
